# PHACLOFEN

Organism: Homo sapiens
Source: Probes & Drugs

Targets (12):
- GABBR1 (gamma-aminobutyric acid type B receptor subunit 1): antagonist; biochemical pActivity 4.1
- GABBR2 (gamma-aminobutyric acid type B receptor subunit 2): antagonist; biochemical pActivity 4.1
- KCTD12 (potassium channel tetramerization domain containing 12): antagonist
- KCTD16 (potassium channel tetramerization domain containing 16): antagonist
- KCTD8 (potassium channel tetramerization domain containing 8): antagonist
- LMNA (lamin A/C): biochemical pActivity 8.66
- MAPT (microtubule associated protein tau): biochemical pActivity 5.05
- NFO: biochemical pActivity 4.95
- NPSR1 (neuropeptide S receptor 1): biochemical pActivity 7.5
- PMP22 (peripheral myelin protein 22): biochemical pActivity 4.07
- SMN1 (survival of motor neuron 1, telomeric): biochemical pActivity 4.7
- THRB (thyroid hormone receptor beta): biochemical pActivity 5.85
